determination of bilateral symmetry (GO:0009855)
Danio rerio, FishEnrichr library GO Biological Process 2018

Set type: genes annotated to a Gene Ontology biological process

Genes (51):
- acvr1l (activin A receptor, type 1 like)
- ahi1 (Abelson helper integration site 1)
- arl6 (ARF like GTPase 6)
- bbs1 (Bardet-Biedl syndrome 1)
- bbs2 (Bardet-Biedl syndrome 2)
- bmp2b (bone morphogenetic protein 2b)
- bmp4 (bone morphogenetic protein 4)
- ccdc39 (coiled-coil domain 39 molecular ruler complex subunit)
- ccdc40 (coiled-coil domain 40 molecular ruler complex subunit)
- cfap298 (cilia and flagella associated protein 298)
- chrd (chordin)
- ctnnb1 (catenin beta 1)
- dand5 (DAN domain BMP antagonist family member 5)
- dmrt2a (doublesex and mab-3 related transcription factor 2a)
- dmrt2b (doublesex and mab-3 related transcription factor 2b)
- dnaaf19 (dynein axonemal assembly factor 19)
- dub (duboraya)
- dzip1 (DAZ interacting zinc finger protein 1)
- fgf4 (fibroblast growth factor 4)
- fgf8a (fibroblast growth factor 8a)
- foxh1 (forkhead box H1)
- foxj1a (forkhead box J1a)
- foxj1b (forkhead box J1b)
- fzd2 (frizzled class receptor 2)
- grk5l (G protein-coupled receptor kinase 5 like)
- ier2a (immediate early response 2a)
- ift57 (intraflagellar transport 57 homolog (Chlamydomonas))
- jazf1b (JAZF zinc finger 1b)
- lft1 (lefty1)
- lpar3 (lysophosphatidic acid receptor 3)
- mcamb (melanoma cell adhesion molecule b)
- mmp21 (matrix metallopeptidase 21)
- ndr2 (nodal-related 2)
- nog3 (noggin 3)
- notch1a (notch receptor 1a)
- noto (notochord homeobox)
- numbl (NUMB like endocytic adaptor protein)
- rfx2 (regulatory factor X, 2 (influences HLA class II expression))
- sesn1 (sestrin 1)
- shha (sonic hedgehog signaling molecule a)
- smad5 (SMAD family member 5)
- smarcd3b (SWI/SNF related BAF chromatin remodeling complex subunit D3b)
- spaw (southpaw)
- ssx2ipa (synovial sarcoma, X breakpoint 2 interacting protein a)
- tbx16 (T-box transcription factor 16)
- tbxta (T-box transcription factor Ta)
- tdgf1 (teratocarcinoma-derived growth factor 1)
- tdp2b (tyrosyl-DNA phosphodiesterase 2b)
- trib3 (tribbles pseudokinase 3)
- ugdh (UDP-glucose 6-dehydrogenase)
- zic3 (zic family member 3 heterotaxy 1 (odd-paired homolog, Drosophila))
